Organism: Homo sapiens
Source: Harmonizome dataset GO Biological Process Annotations 2025
Set type: biological process
Association: gene-biological process associations from curated gene annotations
Measurement: association by literature curation

Genes (66):
- ARF1 (ARF GTPase 1)
- BAX (BCL2 associated X, apoptosis regulator)
- CCL19 (C-C motif chemokine ligand 19)
- CCL5 (C-C motif chemokine ligand 5)
- CHUK (component of inhibitor of nuclear factor kappa B kinase complex)
- CXCL10 (C-X-C motif chemokine ligand 10)
- DDX3X (DEAD-box helicase 3 X-linked)
- EIF5AL1 (eukaryotic translation initiation factor 5A like 1)
- FMR1 (fragile X messenger ribonucleoprotein 1)
- GLI2 (GLI family zinc finger 2)
- GSDME (gasdermin E)
- HIF1A (hypoxia inducible factor 1 subunit alpha)
- HSP90AA1 (heat shock protein 90 alpha family class A member 1)
- IFI6 (interferon alpha inducible protein 6)
- IFIH1 (interferon induced with helicase C domain 1)
- IFNA1 (interferon alpha 1)
- IFNA10 (interferon alpha 10)
- IFNA14 (interferon alpha 14)
- IFNA16 (interferon alpha 16)
- IFNA17 (interferon alpha 17)
- IFNA2 (interferon alpha 2)
- IFNA21 (interferon alpha 21)
- IFNA4 (interferon alpha 4)
- IFNA5 (interferon alpha 5)
- IFNA6 (interferon alpha 6)
- IFNA7 (interferon alpha 7)
- IFNA8 (interferon alpha 8)
- IFNAR1 (interferon alpha and beta receptor subunit 1)
- IFNAR2 (interferon alpha and beta receptor subunit 2)
- IFNB1 (interferon beta 1)
- IFNE (interferon epsilon)
- IFNG (interferon gamma)
- IFNGR1 (interferon gamma receptor 1)
- IFNGR2 (interferon gamma receptor 2)
- IFNK (interferon kappa)
- IFNL1 (interferon lambda 1)
- IFNL2 (interferon lambda 2)
- IFNL3 (interferon lambda 3)
- IFNL4 (interferon lambda 4 (gene/pseudogene))
- IFNLR1 (interferon lambda receptor 1)
- IFNW1 (interferon omega 1)
- IL10RB (interleukin 10 receptor subunit beta)
- IL12A (interleukin 12A)
- IL21 (interleukin 21)
- IL6 (interleukin 6)
- IRF3 (interferon regulatory factor 3)
- IRF5 (interferon regulatory factor 5)
- IRGM (immunity related GTPase M)
- JAK1 (Janus kinase 1)
- JAK2 (Janus kinase 2)
- LGALS8 (galectin 8)
- LGALS9 (galectin 9)
- MAPK11 (mitogen-activated protein kinase 11)
- MAPK14 (mitogen-activated protein kinase 14)
- NLRP3 (NLR family pyrin domain containing 3)
- OAS1 (2'-5'-oligoadenylate synthetase 1)
- POU2AF1 (POU class 2 homeobox associating factor 1)
- POU2F2 (POU class 2 homeobox 2)
- PTGES2 (prostaglandin E synthase 2)
- PYDC5 (pyrin domain containing 5)
- RIOK3 (RIO kinase 3)
- RRP1B (ribosomal RNA processing 1B)
- TOMM70 (translocase of outer mitochondrial membrane 70)
- TYK2 (tyrosine kinase 2)
- VWCE (von Willebrand factor C and EGF domains)
- ZC3H12A (zinc finger CCCH-type containing 12A)

Set: cellular response to virus
Any process that results in a change in state or activity of a cell (in terms of movement, secretion, enzyme production, gene expression, etc.) as a result of a stimulus from a virus. (Gene Ontology, GO_0098586)
Link: http://amigo.geneontology.org/amigo/term/GO:0098586
